# periventricular leukomalacia

Organism: Homo sapiens
Source: Rat Genome Database disease ontology annotations
Evidence codes: IAGP association of genotype and phenotype; IEP expression pattern; ISO sequence orthology

Degeneration of white matter adjacent to the CEREBRAL VENTRICLES following cerebral hypoxia or BRAIN ISCHEMIA in neonates. The condition primarily affects white matter in the perfusion zone between superficial and deep branches of the MIDDLE CEREBRAL ARTERY. Clinical manifestations include VISION DISORDERS; CEREBRAL PALSY; PARAPLEGIA; SEIZURES; and cognitive disorders. (From Adams et al., Principles of Neurology, 6th ed, p1021; Joynt, Clinical Neurology, 1997, Ch4, pp30-1)

Genes annotated directly (38):
- ADGRG1 (adhesion G protein-coupled receptor G1): IAGP from ClinVar PMID:15044805
- ALDH5A1 (aldehyde dehydrogenase 5 family member A1): IAGP from ClinVar PMID:17576681
- ARID1A (AT-rich interaction domain 1A): IAGP from ClinVar PMID:25741868
- ASXL3 (ASXL transcriptional regulator 3): IAGP from ClinVar; IAGP from ClinVar PMID:25741868
- CACNA1A (calcium voltage-gated channel subunit alpha1 A): IAGP from ClinVar PMID:23934111
- CHRNA2 (cholinergic receptor nicotinic alpha 2 subunit): IAGP from ClinVar PMID:28492532
- CIC (capicua transcriptional repressor): IAGP from ClinVar PMID:25741868
- CIT (citron rho-interacting serine/threonine kinase): IAGP from ClinVar PMID:25741868
- CYP2U1 (cytochrome P450 family 2 subfamily U member 1): IAGP from ClinVar PMID:23176821
- DDX3X (DEAD-box helicase 3 X-linked): IAGP from ClinVar PMID:25741868
- DENND5B (DENN domain containing 5B): IAGP from ClinVar PMID:25741868
- DNAH11 (dynein axonemal heavy chain 11): IAGP from ClinVar PMID:24033266
- DPP6 (dipeptidyl peptidase like 6): IAGP from ClinVar PMID:25741868
- EBF3 (EBF transcription factor 3): IAGP from ClinVar PMID:25741868
- EHMT1 (euchromatic histone lysine methyltransferase 1): IAGP from ClinVar PMID:28492532
- FOXG1 (forkhead box G1): IAGP from ClinVar PMID:25741868
- IFIH1 (interferon induced with helicase C domain 1): IAGP from ClinVar PMID:25620204
- KDM5C (lysine demethylase 5C): IAGP from ClinVar PMID:25741868
- KMT2B (lysine methyltransferase 2B): IAGP from ClinVar PMID:25741868
- KRAS (KRas proto-oncogene, GTPase): IAGP from ClinVar PMID:25741868
- MBP (myelin basic protein): ISO PMID:23614640
- MECP2 (methyl-CpG binding protein 2): IAGP from ClinVar PMID:28492532
- MED12 (mediator complex subunit 12): IAGP from ClinVar PMID:25741868
- MOB1A (MOB kinase activator 1A): IAGP from ClinVar PMID:25741868
- MT-TL1 (mitochondrially encoded tRNA leucine 1 (UUA/G)): IAGP from ClinVar PMID:10799437
- NEB (nebulin): IAGP from ClinVar PMID:25741868
- NKX2-5 (NK2 homeobox 5): IAGP from ClinVar PMID:25741868
- PARP1 (poly(ADP-ribose) polymerase 1): ISO PMID:21596035
- PCGF2 (polycomb group ring finger 2): IAGP from ClinVar PMID:25533962
- PLA2G6 (phospholipase A2 group VI): IAGP from ClinVar PMID:18414213
- PMM2 (phosphomannomutase 2): IAGP from ClinVar PMID:11156536
- SGTA (small glutamine rich tetratricopeptide repeat co-chaperone alpha): IAGP from ClinVar PMID:25741868
- SLC25A10 (solute carrier family 25 member 10): IAGP from ClinVar PMID:25741868
- SURF1 (SURF1 cytochrome c oxidase assembly factor): IAGP from ClinVar PMID:10443880
- SYVN1 (synoviolin 1): IAGP from ClinVar PMID:25741868
- TBCK (TBC1 domain containing kinase): IAGP from ClinVar PMID:16199547; IAGP from ClinVar PMID:25741868
- TNF (tumor necrosis factor): IEP PMID:8652010; ISO PMID:15765524
- TUBB (tubulin beta class I): IAGP from ClinVar PMID:25741868

Genes annotated directly: IAGP from ClinVar (15):
- ARID1B (AT-rich interaction domain 1B)
- CLCN4 (Cl-/H+ antiporter 4)
- CUL4B (cullin 4B)
- EP300 (EP300 lysine acetyltransferase)
- ERF (ETS2 repressor factor)
- MCOLN1 (mucolipin TRP cation channel 1)
- MYT1L (myelin transcription factor 1 like)
- PQBP1 (polyglutamine binding protein 1)
- RPH3A (rabphilin 3A)
- RPL10 (ribosomal protein L10)
- RPS6KC1 (ribosomal protein S6 kinase C1)
- SAMHD1 (SAM and HD domain containing deoxynucleoside triphosphate triphosphohydrolase 1)
- TBCE (tubulin folding cofactor E)
- ZBTB18 (zinc finger and BTB domain containing 18)
- ZNF292 (zinc finger protein 292)

Identifier: DOID:13088
Synonyms: Cystic Periventricular Leukomalacia; cystic periventricular leukomalacias; Neonatal Cerebral Leukomalacia; Periventricular Encephalomalacia; Periventricular Encephalomalacias; Periventricular Leucomalacia
Parent terms: is a encephalomalacia; is a cerebrovascular disease; is a Premature Infant Diseases
